Disease: spermatogenic failure 97
Species: Homo sapiens
Database: Alliance of Genome Resources disease annotations
Description: A spermatogenic failure characterized by male infertility due to oligoasthenoteratozoospermia with sperm that are immotile due to multiple morphologic abnormalities of the flagella, including absent, short, coiled, and irregular-caliber flagella, and a reduced concentration of sperm that has material basis in homozygous mutation in the NUP210L gene on chromosome 1p21.
Identifier: DOID:0070726
Synonyms: SPGF97
Parent terms: is a autosomal recessive disease; is a spermatogenic failure
Evidence codes: IAGP association of genotype and phenotype

Associated genes (1):
- NUP210L (nucleoporin 210 like): implicated, IAGP
